Relations of Homo sapiens ST3GAL2 in MSigDB transcription factor motif sets, through Pathway Commons

ST3GAL2 has its expression controlled by EBF2; ETS1; FOXF2; FOXO4; GTF2A1; GTF2A2; LEF1; MAX; MAZ; MYC; NFE2; PAX4; SP1; TAL1; TCF3; TCF4; ZBTB14.